Organism: Homo sapiens
Source: Harmonizome dataset GeneRIF Biological Term Annotations
Set type: biological term
Association: gene-biological term associations from literature-supported statements describing functions of genes
Measurement: association by literature curation

Genes (9):
- P2RY1 (purinergic receptor P2Y1)
- KRAS (KRas proto-oncogene, GTPase)
- EREG (epiregulin)
- ITGA2 (integrin subunit alpha 2)
- AREG (amphiregulin)
- GSTP1 (glutathione S-transferase pi 1)
- GP1BA (glycoprotein Ib platelet subunit alpha)
- BIRC6 (baculoviral IAP repeat containing 6)
- TRPV1 (transient receptor potential cation channel subfamily V member 1)

Set: epi
